# regulation of asexual reproduction

Organism: Dictyostelium discoideum
Source: Gene Ontology annotations
Aspect: biological process
Evidence codes: IMP mutant phenotype

Any process that modulates the frequency, rate or extent of asexual reproduction.

Genes annotated directly (2):
- DDB_G0272999 (polycystin-2-like protein): acts upstream of or within, IMP PMID:24116661
- tor (FRAP subfamily protein kinase): acts upstream of or within, IMP PMID:26460541

Further genes annotated to more specific terms (29):
- gefA (Ras guanine nucleotide exchange factor)
- bzpN (hypothetical protein)
- aprA (PhoPQ-activated pathogenicity-related protein)
- gpaH (G-protein subunit alpha 8)
- gpbA (G protein b)
- gpaI (G-protein subunit alpha 9)
- snfA (AMP-activated protein kinase alpha subunit)
- cfaD (cathepsin L-like proteinase)
- rasC (Ras GTPase)
- piaA (cytosolic regulator of adenylate cyclase)
- sgkA (sphingosine kinase)
- iplA (Ca2+ channel)
- calA (hypothetical protein)
- sgkB (sphingosine kinase)
- pten (3-phosphatidylinositol 3-phosphatase)
- plc (phosphoinositide-specific phospholipase C)
- rgaA (IQGAP-related protein)
- qkgA-2 (ROCO family protein kinase)
- raptor (HEAT repeat-containing protein)
- srfA (MADS-box transcription factor)
- ppk1 (poly P kinase)
- DDB_G0281891 (RabGAP/TBC domain-containing protein)
- grlD (G-protein-coupled receptor family 3 protein 4)
- rasG (Ras GTPase)
- cnrN (C2 tensin-type domain-containing protein)
- dimA (hypothetical protein)
- qkgA-1 (ROCO family protein kinase)
- pakD (PAKA subfamily protein kinase)
- rblA (Rb-like protein)

Identifier: GO:1903664
Parent terms: is a regulation of reproductive process
Regulates: regulates asexual reproduction
Child terms with annotated genes: regulation of asexual sporulation (2); negative regulation of asexual reproduction (24); positive regulation of asexual reproduction (5)
